CIRBP (Homo sapiens): relations recorded in curated interaction databases

CIRBP interacts with AHSA1 (BioGRID) [PMID 26693507]; ANGEL2 (BioGRID) [PMID 33961781]; APEX1 (BioGRID) [PMID 28986522]; APP (BioGRID) [PMID 21832049]; ARAF (IntAct/BioGRID) [PMID 32707033]; ARHGAP19 (BioGRID) [PMID 32203420]; ARHGAP22 (IntAct/BioGRID) [PMID 32203420]; ARHGAP35 (BioGRID) [PMID 32203420]; ARIH2 (BioGRID) [PMID 31253590]; ATXN1 (IntAct/BioGRID/HPRD) [PMID 16713569, 32814053]; BAG5 (IntAct/BioGRID) [PMID 21988832]; BAP1 (BioGRID) [PMID 35446349]; BARD1 (BioGRID) [PMID 22990118]; BCL2L12 (BioGRID) [PMID 33961781]; BMI1 (IntAct/BioGRID) [PMID 24457600, 34316702]; BRD1 (IntAct/BioGRID) [PMID 24981860]; BRIX1 (IntAct/BioGRID) [PMID 30021884]; CAND1 (IntAct/BioGRID) [PMID 21145461]; CAPRIN1 (BioGRID) [PMID 22939629]; CCNB2 (BioGRID) [PMID 26344197]; CD2AP (BioGRID) [PMID 35831314]; CDC14B (BioGRID) [PMID 27432908]; CFTR (IntAct) [PMID 36012204]; CHMP4C (BioGRID) [PMID 31586073]; CLNS1A (BioGRID) [PMID 33961781, 35271311].
CIRBP interacts with CMTR1 (BioGRID) [PMID 30320910]; CNOT3 (BioGRID) [PMID 22939629]; COPRS (IntAct/BioGRID) [PMID 28514442, 33961781]; COPS5 (IntAct/BioGRID) [PMID 21145461]; CSNK2A1 (IntAct/BioGRID) [PMID 22113938]; CUL1 (IntAct/BioGRID) [PMID 21145461]; CUL2 (IntAct/BioGRID) [PMID 21145461]; CUL3 (IntAct/BioGRID) [PMID 21145461]; CUL4B (BioGRID) [PMID 28225217]; CUL5 (IntAct/BioGRID) [PMID 21145461]; DDRGK1 (BioGRID) [PMID 32807901]; DOCK3 (BioGRID) [PMID 32203420]; DOCK9 (BioGRID) [PMID 32203420]; DOT1L (BioGRID) [PMID 35850772]; DPF2 (BioGRID) [PMID 28533407]; DUSP23 (BioGRID) [PMID 27432908]; E2F4 (BioGRID) [PMID 35253629]; EFTUD2 (BioGRID) [PMID 28515276]; EGFR (BioGRID) [PMID 28065597]; ELAVL1 (BioGRID) [PMID 19322201]; ESR1 (IntAct/BioGRID) [PMID 20348541, 31527615]; ESR2 (BioGRID) [PMID 29509190]; EZH2 (BioGRID) [PMID 36517590]; FASTKD2 (BioGRID) [PMID 33961781]; FBP1 (BioGRID) [PMID 32041737].
CIRBP interacts with FBXO7 (BioGRID) [PMID 27503909]; FMR1 (IntAct) [PMID 32525608]; FN1 (BioGRID) [PMID 19738201]; FOXA1 (BioGRID) [PMID 27926873]; FZR1 (BioGRID) [PMID 33306668]; GABARAPL1 (IntAct) [PMID 20562859]; GTF2F1 (BioGRID) [PMID 22939629]; HABP4 (IntAct) [PMID 21771594]; HDLBP (BioGRID) [PMID 36244648]; HEXIM1 (BioGRID) [PMID 29845934]; HNRNPA0 (IntAct/BioGRID) [PMID 22365833]; HNRNPA1 (IntAct/BioGRID) [PMID 26496610]; HNRNPH2 (BioGRID) [PMID 22939629]; HNRNPK (IntAct/BioGRID) [PMID 21516116, 22365833, 25416956, 29892012, 32296183]; IL7R (BioGRID) [PMID 23151878]; INS (BioGRID) [PMID 32457219]; JUN (IntAct) [PMID 25609649]; KDM4D (IntAct/BioGRID) [PMID 24981860]; KHDRBS1 (IntAct/BioGRID) [PMID 22365833]; KHDRBS2 (IntAct/BioGRID) [PMID 25416956, 31515488]; KHSRP (BioGRID) [PMID 22939629]; LARP7 (BioGRID) [PMID 29845934]; LNX1 (IntAct/BioGRID) [PMID 25416956]; LSM14A (BioGRID) [PMID 22939629]; LXN (IntAct/BioGRID) [PMID 17353931].
CIRBP interacts with LYAR (IntAct) [PMID 17353931]; MAFB (BioGRID) [PMID 31822558]; MALSU1 (IntAct/BioGRID) [PMID 28514442, 33961781]; MAP4K2 (BioGRID) [PMID 32640226]; MAPT (IntAct) [PMID 26269332, 35063084]; MCAT (BioGRID) [PMID 33961781]; MCF2L2 (BioGRID) [PMID 32203420]; MEPCE (BioGRID) [PMID 29845934]; MOV10 (BioGRID) [PMID 22658674]; MRPL1 (IntAct/BioGRID) [PMID 28514442, 33961781]; MTERF3 (BioGRID) [PMID 33961781]; MYC (BioGRID) [PMID 35013218, 36424410]; MYCN (BioGRID) [PMID 35013218]; NAA20 (BioGRID) [PMID 26344197]; NANOG (BioGRID) [PMID 26687479]; NARS1 (BioGRID) [PMID 26344197]; NCBP3 (IntAct) [PMID 26382858]; NEDD8 (IntAct/BioGRID) [PMID 21145461]; NEIL3 (BioGRID) [PMID 35031058]; NFX1 (BioGRID) [PMID 31059266]; NGEF (BioGRID) [PMID 32203420]; NGRN (IntAct/BioGRID) [PMID 28514442, 33961781]; NOP56 (IntAct/BioGRID) [PMID 26496610]; NUP88 (BioGRID) [PMID 22939629]; NXF1 (BioGRID) [PMID 22658674].
CIRBP interacts with OBSL1 (BioGRID) [PMID 31343991]; ORC1 (IntAct/BioGRID) [PMID 26496610]; PAIP2B (IntAct/BioGRID) [PMID 28514442, 33961781]; PAPOLA (IntAct/BioGRID) [PMID 26496610]; PAXIP1 (BioGRID) [PMID 22990118]; PDK1 (IntAct/BioGRID) [PMID 32707033]; PHB1 (BioGRID) [PMID 27025967]; PLEKHG3 (BioGRID) [PMID 32203420]; PLEKHG7 (BioGRID) [PMID 32203420]; PLK1 (IntAct/BioGRID) [PMID 26496610]; POLR1C (BioGRID) [PMID 22939629]; PRKACG (IntAct/BioGRID) [PMID 32707033]; PRKAR2A (BioGRID) [PMID 22939629]; PRKN (BioGRID) [PMID 24244333]; PRMT1 (IntAct/BioGRID/HPRD) [PMID 11850402, 16879614, 28514442, 33961781]; PRMT5 (IntAct/BioGRID) [PMID 28514442, 33961781]; PRMT6 (IntAct/BioGRID) [PMID 28514442, 33961781]; PRMT8 (BioGRID) [PMID 33961781]; PRNP (IntAct/BioGRID) [PMID 18482256, 36543142]; PSPH (IntAct) [PMID 17353931, 31515488]; PTCH1 (BioGRID) [PMID 26885983]; PTEN (BioGRID) [PMID 32249768]; RAF1 (BioGRID) [PMID 36244648]; RBMX (IntAct/BioGRID/HPRD) [PMID 16189514, 25416956]; RBMY1A1 (IntAct/BioGRID) [PMID 25416956].
CIRBP interacts with RBMY1F (IntAct/BioGRID) [PMID 25416956]; RBMY1J (IntAct/BioGRID) [PMID 25416956]; RC3H1 (BioGRID) [PMID 26170170]; RECQL4 (BioGRID) [PMID 29229926]; RIGI (BioGRID) [PMID 32513696]; RIOK1 (IntAct/BioGRID) [PMID 28514442, 33961781]; RIPK4 (IntAct/BioGRID) [PMID 32707033]; RNF2 (BioGRID) [PMID 24457600]; RTN4 (BioGRID) [PMID 22939629]; RYBP (IntAct) [PMID 34316702]; SF1 (BioGRID) [PMID 22939629]; SF3A2 (IntAct/BioGRID) [PMID 17332742]; SMURF1 (BioGRID) [PMID 23184937]; SNRNP70 (BioGRID) [PMID 29802200]; SNRPA (IntAct/BioGRID) [PMID 25416956, 31515488]; SOX6 (IntAct/BioGRID) [PMID 35140242]; SRF (IntAct/BioGRID) [PMID 21988832]; SRSF3 (IntAct/BioGRID) [PMID 32296183]; TDRD7 (IntAct/BioGRID) [PMID 24981860]; TMPO (BioGRID) [PMID 22939629]; TNPO3 (BioGRID) [PMID 33961781, 35271311]; TP53BP1 (IntAct/BioGRID) [PMID 29656893]; TPR (BioGRID) [PMID 22939629]; TRIM67 (BioGRID) [PMID 36215168]; UFL1 (BioGRID) [PMID 32807901].
CIRBP interacts with USP1 (BioGRID) [PMID 24981860]; USP46 (BioGRID) [PMID 24981860]; VCAM1 (IntAct) [PMID 22623428]; VCL (BIND) [PMID 15163412]; VIRMA (BioGRID) [PMID 29507755]; WDR20 (BioGRID) [PMID 24981860]; WDR48 (IntAct/BioGRID) [PMID 24981860]; WDR5 (BioGRID) [PMID 33022573]; WDR77 (IntAct/BioGRID) [PMID 28514442, 28977470, 33961781]; YARS2 (IntAct/BioGRID) [PMID 28514442, 33961781]; ZC3H18 (BioGRID) [PMID 29298432]; ZFAND6 (BioGRID) [PMID 26344197]; ZRANB1 (BioGRID) [PMID 35944360].
CIRBP is in a complex with ACIN1 (CORUM) [PMID 12226669]; ALYREF (CORUM) [PMID 12226669]; AQR (CORUM) [PMID 12226669]; BCAS2 (CORUM) [PMID 12226669]; BUD13 (CORUM) [PMID 12226669]; BUD31 (CORUM) [PMID 12226669]; CACTIN (CORUM) [PMID 12226669]; CD2BP2 (CORUM) [PMID 12226669]; CDC40 (CORUM) [PMID 12226669]; CDC5L (CORUM) [PMID 12226669]; CDK12 (CORUM) [PMID 12226669]; CFAP20 (CORUM) [PMID 12226669]; CPSF6 (CORUM) [PMID 12226669]; CRNKL1 (CORUM) [PMID 12226669]; CTNNBL1 (CORUM) [PMID 12226669]; CWC15 (CORUM) [PMID 12226669]; CWC22 (CORUM) [PMID 12226669]; DDX17 (CORUM) [PMID 12226669]; DDX23 (CORUM) [PMID 12226669]; DDX39B (CORUM) [PMID 12226669]; DDX3X (CORUM) [PMID 12226669]; DDX41 (CORUM) [PMID 12226669]; DDX46 (CORUM) [PMID 12226669]; DDX5 (CORUM) [PMID 12226669]; DHX15 (CORUM) [PMID 12226669].
CIRBP is in a complex with DHX16 (CORUM) [PMID 12226669]; DHX38 (CORUM) [PMID 12226669]; DHX8 (CORUM) [PMID 12226669]; DHX9 (CORUM) [PMID 12226669]; DNAJC8 (CORUM) [PMID 12226669]; EFTUD2 (CORUM) [PMID 12226669]; EIF4A3 (CORUM) [PMID 12226669]; ESS2 (CORUM) [PMID 12226669]; HTATSF1 (CORUM) [PMID 12226669]; IGF2BP3 (CORUM) [PMID 12226669]; IK (CORUM) [PMID 12226669]; ISY1 (CORUM) [PMID 12226669]; LSM2 (CORUM) [PMID 12226669]; LSM3 (CORUM) [PMID 12226669]; LSM4 (CORUM) [PMID 12226669]; LSM6 (CORUM) [PMID 12226669]; LSM7 (CORUM) [PMID 12226669]; LUC7L3 (CORUM) [PMID 12226669]; MAGOH (CORUM) [PMID 12226669]; MFAP1 (CORUM) [PMID 12226669]; MOV10 (CORUM) [PMID 12226669]; MTREX (CORUM) [PMID 12226669]; NCBP1 (CORUM) [PMID 12226669]; NCBP2 (CORUM) [PMID 12226669]; NUDT21 (CORUM) [PMID 12226669].
CIRBP is in a complex with PABPC1 (CORUM) [PMID 12226669]; PAXBP1 (CORUM) [PMID 12226669]; PLRG1 (CORUM) [PMID 12226669]; PPIE (CORUM) [PMID 12226669]; PPIH (CORUM) [PMID 12226669]; PPIL1 (CORUM) [PMID 12226669]; PPIL2 (CORUM) [PMID 12226669]; PPIL3 (CORUM) [PMID 12226669]; PPM1G (CORUM) [PMID 12226669]; PPWD1 (CORUM) [PMID 12226669]; PRP4K (CORUM) [PMID 12226669]; PRPF18 (CORUM) [PMID 12226669]; PRPF19 (CORUM) [PMID 12226669]; PRPF3 (CORUM) [PMID 12226669]; PRPF31 (CORUM) [PMID 12226669]; PRPF4 (CORUM) [PMID 12226669]; PRPF40A (CORUM) [PMID 12226669]; PRPF6 (CORUM) [PMID 12226669]; PRPF8 (CORUM) [PMID 12226669]; PUF60 (CORUM) [PMID 12226669]; RBM15 (CORUM) [PMID 12226669]; RBM17 (CORUM) [PMID 12226669]; RBM22 (CORUM) [PMID 12226669]; RBM25 (CORUM) [PMID 12226669]; RBM39 (CORUM) [PMID 12226669].
CIRBP is in a complex with RBM8A (CORUM) [PMID 12226669]; RNPS1 (CORUM) [PMID 12226669]; SART1 (CORUM) [PMID 12226669]; SF1 (CORUM) [PMID 12226669]; SF3A1 (CORUM) [PMID 12226669]; SF3A2 (CORUM) [PMID 12226669]; SF3A3 (CORUM) [PMID 12226669]; SF3B1 (CORUM) [PMID 12226669]; SF3B2 (CORUM) [PMID 12226669]; SF3B3 (CORUM) [PMID 12226669]; SF3B4 (CORUM) [PMID 12226669]; SF3B6 (CORUM) [PMID 12226669]; SLU7 (CORUM) [PMID 12226669]; SMNDC1 (CORUM) [PMID 12226669]; SMU1 (CORUM) [PMID 12226669]; SNRNP200 (CORUM) [PMID 12226669]; SNRNP27 (CORUM) [PMID 12226669]; SNRNP40 (CORUM) [PMID 12226669]; SNRNP70 (CORUM) [PMID 12226669]; SNRPA (CORUM) [PMID 12226669]; SNRPA1 (CORUM) [PMID 12226669]; SNRPB (CORUM) [PMID 12226669]; SNRPB2 (CORUM) [PMID 12226669]; SNRPC (CORUM) [PMID 12226669]; SNRPD1 (CORUM) [PMID 12226669].
CIRBP is in a complex with SNRPD2 (CORUM) [PMID 12226669]; SNRPD3 (CORUM) [PMID 12226669]; SNRPE (CORUM) [PMID 12226669]; SNRPF (CORUM) [PMID 12226669]; SNRPG (CORUM) [PMID 12226669]; SNU13 (CORUM) [PMID 12226669]; SNW1 (CORUM) [PMID 12226669]; SPEN (CORUM) [PMID 12226669]; SRRM1 (CORUM) [PMID 12226669]; SRRM2 (CORUM) [PMID 12226669]; SRRT (CORUM) [PMID 12226669]; SRSF1 (CORUM) [PMID 12226669]; SRSF11 (CORUM) [PMID 12226669]; SRSF2 (CORUM) [PMID 12226669]; SRSF3 (CORUM) [PMID 12226669]; SRSF4 (CORUM) [PMID 12226669]; SRSF5 (CORUM) [PMID 12226669]; SRSF6 (CORUM) [PMID 12226669]; SRSF7 (CORUM) [PMID 12226669]; SRSF9 (CORUM) [PMID 12226669]; SYF2 (CORUM) [PMID 12226669]; TCERG1 (CORUM) [PMID 12226669]; TFIP11 (CORUM) [PMID 12226669]; THOC1 (CORUM) [PMID 12226669]; THOC2 (CORUM) [PMID 12226669].
CIRBP is in a complex with THOC3 (CORUM) [PMID 12226669]; THOC5 (CORUM) [PMID 12226669]; THOC6 (CORUM) [PMID 12226669]; THOC7 (CORUM) [PMID 12226669]; TRA2B (CORUM) [PMID 12226669]; TRIR (CORUM) [PMID 12226669]; TXNL4A (CORUM) [PMID 12226669]; U2AF1 (CORUM) [PMID 12226669]; U2AF2 (CORUM) [PMID 12226669]; U2SURP (CORUM) [PMID 12226669]; USP39 (CORUM) [PMID 12226669]; VIRMA (CORUM) [PMID 12226669]; WBP11 (CORUM) [PMID 12226669]; WTAP (CORUM) [PMID 12226669]; XAB2 (CORUM) [PMID 12226669]; ZNF207 (CORUM) [PMID 12226669].